GO term: P-TEFb complex binding
Species: Rattus norvegicus
Database: Gene Ontology annotations
Description: Binding to a P-TEFb complex.
Identifier: GO:0106140
Parent terms: is a protein-containing complex binding
Aspect: molecular function
Evidence codes: IBA biological aspect of ancestor; IEA electronic annotation; ISO sequence orthology

Genes annotated directly (4):
- Jmjd6 (jumonji domain containing 6, arginine demethylase and lysine hydroxylase): enables, IBA; ISO
- Brd4 (bromodomain containing 4): enables, ISO
- Hexim1 (HEXIM P-TEFb complex subunit 1): enables, ISO
- Taf7 (TATA-box binding protein associated factor 7): enables, IEA; ISO
